Organism: Rattus norvegicus
Source: Alliance of Genome Resources disease annotations
Evidence codes: IEA electronic annotation

Associated genes (25):
- Gpx1 (glutathione peroxidase 1): implicated via orthology, IEA based on GPX1 (Hsa)
- Pon1 (paraoxonase 1): implicated via orthology, IEA based on PON1 (Hsa)
- Mtss1 (MTSS I-BAR domain containing 1): implicated via orthology, IEA based on Mtss1 (Mmu)
- Ephx1 (epoxide hydrolase 1): implicated via orthology, IEA based on EPHX1 (Hsa)
- Hdac9 (histone deacetylase 9): implicated via orthology, IEA based on HDAC9 (Hsa)
- Rad54l (RAD54 like): implicated via orthology, IEA based on RAD54L (Hsa)
- Ccnd1 (cyclin D1): implicated via orthology, IEA based on CCND1 (Hsa)
- Tmem260 (transmembrane protein 260): implicated via orthology, IEA based on TMEM260 (Hsa)
- Fcgr2a (Fc gamma receptor 2A): implicated via orthology, IEA based on FCGR2A (Hsa)
- Cd79b (CD79b molecule): implicated via orthology, IEA based on CD79B (Hsa)
- Ctla4 (cytotoxic T-lymphocyte-associated protein 4): implicated via orthology, IEA based on CTLA4 (Hsa)
- Anxa7 (annexin A7): marker via orthology, IEA based on ANXA7 (Hsa)
- Malt1 (MALT1 paracaspase): implicated via orthology, IEA based on MALT1 (Hsa)
- Icam1 (intercellular adhesion molecule 1): marker via orthology, IEA based on ICAM1 (Hsa)
- Rad54b (RAD54 homolog B): implicated via orthology, IEA based on RAD54B (Hsa)
- S1pr2 (sphingosine-1-phosphate receptor 2): implicated via orthology, IEA based on S1pr2 (Mmu)
- Mtrr (5-methyltetrahydrofolate-homocysteine methyltransferase reductase): implicated via orthology, IEA based on MTRR (Hsa)
- Bcl10 (BCL10, immune signaling adaptor): implicated via orthology, IEA based on BCL10 (Hsa)
- Fcgr2al1 (Fc gamma receptor 2A like 1): implicated via orthology, IEA based on FCGR2A (Hsa)
- Igf2r (insulin-like growth factor 2 receptor): marker via orthology, IEA based on IGF2R (Hsa)
- Prf1 (perforin 1): implicated via orthology, IEA based on PRF1 (Hsa)
- Kmt2a (lysine methyltransferase 2A): implicated via orthology, IEA based on KMT2A (Hsa)
- Cd40 (CD40 molecule): implicated via orthology, IEA based on CD40 (Hsa)
- Atr (ATR checkpoint kinase): implicated via orthology, IEA based on MEC1 (Sce)
- Fsbp (fibrinogen silencer binding protein): implicated via orthology, IEA based on RAD54B (Hsa)

Further genes annotated to more specific terms (210):
Abcb1a, Abcb1b, Abcg2, Abcg3, Abcg3l2, Abcg3l4, Abl1, Ace, Aicda, Akr1c1, Akr1c12l1, Akr1c13, Akr1c14, Akr1c19, Akr1c3, Akr1c3l1, Alb, Apoe, Atp6v1b1, Atp6v1b2, B2m, Bcl11a, Bcl2, Bcl2l10, Bcl2l2,
Bcl6, Birc3, Brd2, Btk, Calr, Card11, Cbl, Cbx7, Ccdc50, Ccl20, Ccl26, Ccn1, Ccnd2, Ccnd3, Ccr6, Cd163, Cd22, Cd274, Cd40lg, Cd46, Cd46l1, Cd68, Cd80, Cd86, Cdkn1a,
Cdkn2a, Cdkn2b, Cfhr1, Chi3l1, Clu, Cntn2, Cxcr4, Cyp1a1, Cyp2c24, Cyp2c55, Cyp2c6, Cyp2c66, Cyp2d2, Cyp2d3, Cyp2d4, Cyp2d5, Cyp3a2, Cyp3a23-3a1, Cyp3a9, Dicer1, Dis3, Dkc1, Dnmt3a, Dnmt3b, Dot1l,
Dsg2, Eng, Ercc1, Ercc2, Exosc2, Ezh2, F13a1, F3, Fas, Faslg, Fcgr3a, Fgfr1, Fgg, Flt3, Flt3lg, Foxp3, Fto, Gnas, Gpx3, Gstm1, Gstm2, Gstp1, Gstt1, H19, Havcr2,
Hfe, Hif1a, Hk1, Hmga1, Ier3, Ifng, Ikzf1, Il10, Il18, Il1a, Il1b, Il1rn, Il21r, Il4, Il4r, Il5, Il6, Irf4, Irf8, Jak1, Jak3, Junb, Kdm2b, Kdsr, Kras,
Lgals1, Lig4, Lyl1, Maf, Mefv, Met, Mir155, Mir17, Mir21, Mir23b, Mir320a, Mki67, Ms4a1, Mthfr, Mtr, Myb, Myc, Myd88, Nbn, Nefh, Nfatc2, Nfkbia, Nono, Notch1, Notch2,
Nox1, Nqo1, Nras, Nup98, Pdgfra, Pecam1, Pf4, Phf6, Pml, Polr1g, Pramef12, Pramex1, Prdm1, Ranbp2, Rarres1, Rbp1, Rc3h1, Robo1, Rpl10, Rpl10-ps14, Rpl10l, Rpl11, Rpl5, Rragc, Rragd,
RT1-B, RT1-Ba, RT1-Bb, Sdc1, Setd2, Smurf2, Sod2, Sparc, Spp1, Stat3, Stat4, Stat5a, Tal2, Tcl1a, Tert, Tfpi, Tfrc, Tgfb1, Thbd, Tlx1, Tnf, Tnfrsf10b, Tnfrsf17, Tnfsf13, Tp53,
Tyms, Vegfa, Vma21, Xdh, Xpo5, Xrcc1, Xrcc3, Xrcc4, Xrcc5, Zeb2

Disease: non-Hodgkin lymphoma
A lymphoma that is characterized as any kind of lymphoma except Hodgkin's lymphoma.
Identifier: DOID:0060060
Synonyms: diffuse lymphoma; diffuse lymphomas; diffuse mixed cell lymphoma; diffuse mixed-cell lymphomas; diffuse mixed small and large cell lymphoma; Diffuse Small Cleaved Cell Lymphoma
Parent terms: is a lymphoma
Child terms with annotated genes: T-cell non-Hodgkin lymphoma (71); B-cell lymphoma (178)
